# hippo signaling

Organism: Homo sapiens
Source: miEAA, miRPathDB GO Biological process mature

microRNAs (3):
- hsa-miR-101-5p
- hsa-miR-128-3p
- hsa-miR-221-3p
